MV4-11
Homo sapiens, Enrichr library DepMap CRISPR GeneDependency CellLines 2023

Set type: genes whose CRISPR knockout reduces the fitness of a cancer cell line
Resource: https://depmap.org/

Genes (602):
AARS2, ABHD11, ABHD12, ACAD9, ACD, ACSL4, ADSS2, AGAP9, AHCYL1, AIFM1, AK2, AKR1B15, ALAD, ALAS1, ALDH18A1, AMY2A, ANKRD49, AP1G1, APBA2, ARF6, ARHGAP45, ARHGEF5, ARID1A, ARID2, ATIC,
ATP1B3, ATP5ME, ATP5PF, ATP6V0E1, AURKAIP1, B4GALT5, BAP1, BBLN, BCS1L, BET1, BLTP2, BMF, BRD1, BRD7, BRI3, BRIP1, BRPF1, BTAF1, C10orf88, C18ORF21, C19orf38, C1QBP, C4orf46, C6orf136, CACNB3,
CAD, CAND1, CARS2, CASC3, CBFB, CCNC, CCND3, CD2BP2, CDC42SE1, CDCA3, CDIN1, CDK13, CDK6, CDS2, CENPO, CENPP, CEP55, CEPT1, CERS2, CFD, CHCHD3, CHD8, CHTF8, CIT, CITED2,
CLEC18B, CLPB, CLUH, CMAS, CMIP, CNN2, CNOT11, COA5, COA6, COA7, COASY, COG7, COQ10B, COQ2, COQ3, COQ5, COQ6, COQ7, COX10, COX11, COX14, COX18, COX19, COX4I1, COX5B,
COX6B1, COX6C, COXFA4, CPOX, CRYGD, CSH2, CSTF2T, CTC1, CTDNEP1, CWC25, CXCL1, CXCL2, CYB5B, CYC1, DARS2, DAXX, DDRGK1, DDX1, DDX17, DDX28, DDX31, DENND4A, DHODH, DHX30, DICER1,
DIDO1, DLD, DLST, DMAC1, DNLZ, DOLK, DOT1L, DPH1, DPH6, DPY30, DRAP1, DROSHA, DSTN, EARS2, EBI3, EED, EEFSEC, EHMT2, EIF4H, EMC1, ENO1, EP300, ERAL1, EXOC4, FAAP100,
FAAP24, FANCD2, FANCF, FANCG, FANCI, FANCL, FAR1, FARS2, FASTKD4, FASTKD5, FBLIM1, FBXO11, FBXO7, FH, FKBP1A, FLI1, FLT3, FOXO3, FOXRED1, FPGS, GADD45GIP1, GART, GATC, GCLC, GCSH,
GET1, GFI1, GFM1, GIPC3, GLRX5, GLTP, GMNN, GOLGA6L6, GOLGA8M, GOT2, GRSF1, GSDMA, GZMH, H2AC7, H2AC8, H2BC3, H3-4, HAPLN2, HARS2, HAX1, HCCS, HEATR3, HEATR5B, HEMK2, HIGD2A,
HMBS, HMGXB3, HNRNPA1, HNRNPA1L2, HNRNPA3, HOXA10, HOXD13, HPRT1, HSD17B10, HSD17B12, HSPA14, HUS1, IBA57, IFITM2, IGF2BP2, IGLON5, IKZF1, IMPDH2, INTS14, IPPK, IREB2, IRF2BP2, IRF8, ISCA1, ISYNA1,
ITPK1, KAT2A, KAT7, KATNB1, KDM8, KDSR, KIAA2013, KIF18B, KIR2DL1, KIR3DL2, KLC3, KLHDC3, KMT2A, KMT2D, KMT5B, KPNA2, KRT33A, KRTAP10-1, KRTAP10-11, KRTAP10-9, KRTAP4-8, KRTAP5-1, KRTAP5-3, LARS2, LCE3A,
LCN10, LEFTY1, LEO1, LIAS, LIG1, LIPT1, LIPT2, LLPH, LPCAT3, LRRC37A3, LSM12, LYPLA2, MAML1, MAP1LC3B, MARCHF5, MARCHF6, MBNL1, MBTD1, MBTPS2, MCMBP, MDH2, MDM2, MDM4, MEAF6, MED10,
MED13L, MED15, MED19, MED23, MED24, MED7, MEF2C, MEF2D, MEIS3, MEN1, METTL1, METTL15, METTL17, MGAT1, MICOS10, MIOS, MIPEP, MLX, MMGT1, MNT, MRE11, MRM2, MRPL12, MRPL14, MRPL15,
MRPL16, MRPL17, MRPL18, MRPL19, MRPL20, MRPL23, MRPL24, MRPL28, MRPL3, MRPL40, MRPL46, MRPL47, MRPL50, MRPL51, MRPL52, MRPL54, MRPL58, MRPL9, MRPS15, MRPS17, MRPS18B, MRPS18C, MRPS2, MRPS25, MRPS26,
MRPS27, MRPS31, MRPS33, MRPS35, MRPS6, MRPS7, MSL1, MT2A, MTCH2, MTERF4, MTF1, MTFMT, MTG1, MTHFD1, MTO1, MTRF1L, MUC20, MUS81, MXRA7, MYB, MYBL2, MZT2A, NAA35, NAF1, NAIF1,
NAMPT, NARS2, NASP, NCKAP1L, NCOA4, NDUFA1, NDUFA10, NDUFA13, NDUFA2, NDUFA6, NDUFA8, NDUFAF3, NDUFAF4, NDUFAF5, NDUFAF6, NDUFAF7, NDUFB11, NDUFB2, NDUFB4, NDUFB5, NDUFB6, NDUFB8, NDUFC1, NDUFS1, NDUFS2,
NDUFS3, NDUFS7, NDUFV1, NDUFV2, NFE2L3, NFKBIE, NFYA, NGRN, NMNAT1, NOA1, NOSIP, NSMCE4A, NSUN4, NUBPL, NUP188, ODR4, OR10A4, OR10C1, OR10H1, OR10H5, OR1D5, OR1E2, OR2T2, ORC3, PARS2,
PBRM1, PBX2, PCNP, PDCD6IP, PDE12, PDS5A, PDSS2, PEDS1, PET117, PFAS, PGM3, PHF12, PI4KB, PIGH, PITPNM1, PLAC8, PLEKHM1, PLEKHN1, PLIN4, PMM2, PMVK, PNKP, POLG, POLG2, POM121,
POT1, PPA2, PPCDC, PPCS, PPM1D, PPM1G, PPP6C, PRAMEF18, PRDX2, PRORP, PSMG1, PSTK, PTBP1, PTCD1, PTP4A2, PUS1, PYM1, QRSL1, RAB5C, RAB6A, RAD51B, RANBP3, RARA, RARS2, RBM12,
RBSN, RER1, RFK, RFWD3, RGPD4, RHBDF1, RHOA, RNASEH2A, RNF168, RNF40, RPIA, RPUSD3, RRAGA, RRP36, RTN4IP1, RTRAF, SAP130, SCAF1, SCO1, SCO2, SDHA, SDHAF2, SDHB, SEC23B, SELENOH,
SEPHS2, SEPSECS, SETD2, SFTA2, SGPL1, SGPP1, SIAH1, SIGLEC11, SIK3, SINHCAF, SIRT2, SKIC2, SKIC3, SLC20A1, SLC25A26, SLC25A33, SLC25A38, SLC25A5, SLC31A1, SLC35A1, SLC35A2, SLC35G3, SLC38A2, SLC3A2, SLC5A3,
SLC7A1, SLC7A11, SLC7A5, SLX9, SMARCA4, SMARCC1, SMARCD1, SMS, SP1, SPAG5, SPI1, SPTLC2, SPTSSA, SREBF1, SRPK1, SSBP1, STAG2, STAT5A, STAT5B, STN1, STRIP1, SUCLA2, SUCLG1, SUZ12, TAF1D,
TAFAZZIN, TBL1XR1, TECR, TEFM, TEN1, TERT, TFAP4, TFB1M, TIGD5, TKT, TMEM208, TMEM242, TMSB10, TMX2, TNNT2, TPRKB, TRIM28, TRIT1, TRMT10C, TRNAU1AP, TRUB2, TSC1, TSC2, TSEN34, TSFM,
TSPYL5, TUBE1, TUFM, TWNK, TYRO3, UBA5, UBAP2L, UBE2G2, UBE2J2, UBE2K, UBE2Q1, UBE2S, UBE2T, UBE2V1, UFL1, UFM1, UMPS, UNC45A, UQCC1, UQCC2, UQCC3, UQCR11, UQCRB, UQCRQ, UROS,
USP1, USP17L13, VCPIP1, VEZT, VPS16, VPS45, VTCN1, VTI1B, WARS2, WDR44, WDR48, WDR89, WSB1, XRCC2, XRCC4, YJEFN3, YME1L1, ZBTB7A, ZC3H13, ZEB2, ZFAND5, ZFP36L2, ZMYND8, ZNF217, ZNF622,
ZNF705B, ZNHIT1
